Organism: Mus musculus
Source: miEAA, miRBase Seed family mature

microRNAs (1):
mmu-miR-361-3p

microRNA set: CCCCCAG
